# nephron tubule formation

Organism: Homo sapiens
Source: miEAA, miRPathDB GO Biological process mature

microRNAs (5):
- hsa-miR-101-3p
- hsa-miR-153-3p
- hsa-miR-199a-5p
- hsa-miR-200c-3p
- hsa-miR-6740-5p
